Organism: Homo sapiens
Source: miEAA, GO Annotations indirect mature

microRNAs (742):
hsa-miR-22-5p, hsa-miR-542-3p, hsa-miR-6740-3p, hsa-miR-3934-3p, hsa-miR-1182, hsa-miR-18a-3p, hsa-miR-4733-5p, hsa-miR-1233-5p, hsa-miR-3978, hsa-miR-4325, hsa-miR-513b-5p, hsa-miR-106a-3p, hsa-miR-664b-5p, hsa-miR-4320, hsa-miR-1251-3p, hsa-miR-4695-5p, hsa-miR-215-5p, hsa-miR-6845-3p, hsa-miR-142-5p, hsa-miR-103a-3p, hsa-miR-1288-5p, hsa-miR-373-3p, hsa-miR-3652, hsa-miR-138-1-3p, hsa-miR-615-3p,
hsa-miR-6835-3p, hsa-miR-629-3p, hsa-miR-30c-5p, hsa-miR-4463, hsa-miR-30a-3p, hsa-miR-4778-3p, hsa-miR-6838-5p, hsa-miR-548f-3p, hsa-miR-6844, hsa-miR-4804-3p, hsa-miR-127-5p, hsa-miR-4282, hsa-miR-337-5p, hsa-miR-21-5p, hsa-let-7a-2-3p, hsa-miR-211-3p, hsa-miR-4287, hsa-miR-2467-3p, hsa-miR-4653-5p, hsa-miR-199a-5p, hsa-miR-1273h-3p, hsa-miR-1267, hsa-miR-548at-5p, hsa-miR-548ax, hsa-miR-3622a-3p,
hsa-miR-6832-3p, hsa-miR-6733-5p, hsa-miR-4328, hsa-miR-218-5p, hsa-miR-302b-3p, hsa-miR-371b-5p, hsa-miR-135b-3p, hsa-miR-6891-3p, hsa-miR-320d, hsa-miR-324-5p, hsa-miR-193a-5p, hsa-miR-6805-3p, hsa-miR-519c-3p, hsa-miR-155-5p, hsa-miR-519b-3p, hsa-miR-5089-5p, hsa-miR-6879-3p, hsa-miR-744-5p, hsa-miR-3190-5p, hsa-miR-1910-3p, hsa-miR-548ah-5p, hsa-miR-5003-5p, hsa-miR-126-3p, hsa-miR-181d-5p, hsa-miR-4756-3p,
hsa-miR-373-5p, hsa-miR-4652-3p, hsa-miR-6777-3p, hsa-miR-613, hsa-miR-6841-3p, hsa-miR-6780b-5p, hsa-miR-7843-3p, hsa-miR-548f-5p, hsa-miR-4308, hsa-miR-1304-3p, hsa-miR-4440, hsa-miR-432-3p, hsa-miR-17-5p, hsa-miR-6074, hsa-miR-129-5p, hsa-miR-3622b-3p, hsa-miR-4685-3p, hsa-miR-4260, hsa-miR-93-3p, hsa-miR-561-3p, hsa-miR-3140-3p, hsa-miR-363-3p, hsa-miR-93-5p, hsa-miR-5010-3p, hsa-miR-6734-3p,
hsa-miR-4775, hsa-miR-1234-3p, hsa-miR-6858-5p, hsa-miR-1297, hsa-miR-302d-5p, hsa-miR-6877-3p, hsa-miR-5585-5p, hsa-miR-221-3p, hsa-miR-10b-5p, hsa-miR-95-5p, hsa-miR-587, hsa-miR-15b-5p, hsa-miR-5580-3p, hsa-miR-892b, hsa-miR-6741-3p, hsa-miR-99a-3p, hsa-miR-99a-5p, hsa-miR-3689c, hsa-miR-27b-3p, hsa-miR-4529-5p, hsa-miR-5683, hsa-miR-648, hsa-miR-7106-5p, hsa-miR-146a-3p, hsa-miR-7-1-3p,
hsa-miR-6758-5p, hsa-miR-619-5p, hsa-miR-6818-5p, hsa-miR-502-3p, hsa-miR-24-1-5p, hsa-miR-6513-3p, hsa-miR-7703, hsa-miR-548ar-3p, hsa-miR-381-5p, hsa-miR-6826-3p, hsa-miR-181a-5p, hsa-miR-4701-3p, hsa-miR-301a-5p, hsa-miR-6504-3p, hsa-miR-30d-5p, hsa-miR-202-5p, hsa-miR-4422, hsa-miR-4999-3p, hsa-miR-877-3p, hsa-miR-6837-5p, hsa-miR-6720-5p, hsa-miR-16-5p, hsa-miR-204-3p, hsa-miR-520d-3p, hsa-miR-203a-3p,
hsa-miR-429, hsa-miR-191-3p, hsa-miR-330-5p, hsa-miR-6769a-5p, hsa-miR-23b-3p, hsa-miR-888-5p, hsa-miR-4465, hsa-miR-3153, hsa-miR-5196-5p, hsa-miR-1307-3p, hsa-miR-4429, hsa-miR-1277-5p, hsa-miR-6778-5p, hsa-miR-7161-3p, hsa-miR-3609, hsa-miR-1-5p, hsa-miR-455-5p, hsa-miR-1226-3p, hsa-miR-374a-5p, hsa-miR-107, hsa-miR-6742-3p, hsa-miR-8066, hsa-miR-6871-3p, hsa-miR-6867-5p, hsa-miR-30e-3p,
hsa-miR-195-5p, hsa-miR-142-3p, hsa-miR-520c-3p, hsa-miR-423-5p, hsa-miR-4685-5p, hsa-miR-181c-5p, hsa-miR-23a-3p, hsa-miR-3191-3p, hsa-miR-3913-5p, hsa-miR-4774-3p, hsa-miR-3679-5p, hsa-miR-409-3p, hsa-miR-3934-5p, hsa-miR-4258, hsa-miR-877-5p, hsa-miR-136-5p, hsa-miR-6736-5p, hsa-miR-548x-5p, hsa-miR-503-5p, hsa-miR-125a-3p, hsa-miR-6128, hsa-miR-6731-5p, hsa-miR-4753-3p, hsa-miR-130b-3p, hsa-miR-6809-3p,
hsa-miR-4747-5p, hsa-miR-4421, hsa-miR-335-5p, hsa-miR-331-3p, hsa-miR-8065, hsa-miR-596, hsa-miR-3937, hsa-miR-186-5p, hsa-miR-496, hsa-miR-100-5p, hsa-miR-516b-3p, hsa-miR-6769b-5p, hsa-miR-337-3p, hsa-miR-4295, hsa-miR-3192-5p, hsa-miR-1227-3p, hsa-miR-1260a, hsa-miR-4700-3p, hsa-miR-512-3p, hsa-miR-3924, hsa-miR-4430, hsa-miR-1197, hsa-miR-6849-3p, hsa-miR-885-3p, hsa-miR-20a-5p,
hsa-miR-149-3p, hsa-miR-5699-3p, hsa-miR-4654, hsa-miR-6783-3p, hsa-miR-6089, hsa-miR-6715a-3p, hsa-miR-126-5p, hsa-miR-323a-3p, hsa-miR-32-5p, hsa-miR-1305, hsa-miR-424-5p, hsa-miR-1292-5p, hsa-miR-8089, hsa-miR-1468-3p, hsa-miR-7-5p, hsa-miR-4678, hsa-miR-1224-3p, hsa-miR-1343-3p, hsa-miR-6876-5p, hsa-miR-124-3p, hsa-miR-367-5p, hsa-miR-6732-5p, hsa-miR-620, hsa-miR-410-3p, hsa-miR-619-3p,
hsa-miR-31-3p, hsa-miR-302d-3p, hsa-miR-769-3p, hsa-miR-205-3p, hsa-miR-597-5p, hsa-miR-588, hsa-miR-216b-3p, hsa-miR-452-3p, hsa-miR-105-5p, hsa-miR-193b-3p, hsa-miR-20b-5p, hsa-miR-6810-3p, hsa-miR-548s, hsa-miR-6797-5p, hsa-miR-6814-5p, hsa-miR-324-3p, hsa-miR-605-3p, hsa-miR-4786-5p, hsa-miR-181b-5p, hsa-miR-3165, hsa-miR-3115, hsa-miR-4797-5p, hsa-miR-9-5p, hsa-miR-3152-5p, hsa-miR-6819-3p,
hsa-miR-7110-3p, hsa-miR-744-3p, hsa-miR-5680, hsa-miR-6786-3p, hsa-miR-1296-5p, hsa-miR-3976, hsa-miR-592, hsa-miR-7151-3p, hsa-miR-6868-3p, hsa-miR-4436a, hsa-miR-7153-5p, hsa-miR-4270, hsa-miR-520a-3p, hsa-miR-6810-5p, hsa-miR-134-3p, hsa-miR-106a-5p, hsa-miR-30b-5p, hsa-miR-6790-3p, hsa-miR-7110-5p, hsa-miR-6516-5p, hsa-miR-6766-5p, hsa-miR-5000-3p, hsa-miR-193b-5p, hsa-miR-301a-3p, hsa-miR-4694-5p,
hsa-miR-1915-5p, hsa-miR-129-1-3p, hsa-miR-101-3p, hsa-let-7c-5p, hsa-miR-4703-3p, hsa-miR-106b-3p, hsa-miR-495-3p, hsa-miR-3117-3p, hsa-miR-297, hsa-miR-30d-3p, hsa-miR-9-3p, hsa-miR-4707-3p, hsa-miR-544a, hsa-miR-6748-5p, hsa-miR-6499-3p, hsa-miR-200b-3p, hsa-miR-6787-3p, hsa-miR-6789-3p, hsa-miR-320a-3p, hsa-miR-6769b-3p, hsa-miR-4723-3p, hsa-miR-6768-3p, hsa-let-7d-5p, hsa-miR-7853-5p, hsa-miR-3658,
hsa-miR-4641, hsa-miR-519a-3p, hsa-miR-7162-5p, hsa-miR-10b-3p, hsa-miR-516a-3p, hsa-miR-7158-5p, hsa-miR-6867-3p, hsa-miR-6880-5p, hsa-miR-4487, hsa-miR-4252, hsa-miR-3689b-3p, hsa-miR-3125, hsa-let-7e-5p, hsa-miR-10a-5p, hsa-let-7a-5p, hsa-miR-106b-5p, hsa-miR-8079, hsa-miR-6859-5p, hsa-miR-498-5p, hsa-miR-6842-5p, hsa-miR-26b-3p, hsa-miR-4427, hsa-miR-505-3p, hsa-miR-4262, hsa-miR-2110,
hsa-miR-29b-1-5p, hsa-miR-6821-3p, hsa-miR-3177-5p, hsa-miR-6796-3p, hsa-miR-6825-5p, hsa-miR-454-3p, hsa-miR-607, hsa-let-7g-3p, hsa-miR-512-5p, hsa-miR-4676-5p, hsa-miR-4772-3p, hsa-miR-3163, hsa-miR-3187-3p, hsa-miR-122b-5p, hsa-miR-8485, hsa-miR-3921, hsa-miR-6865-3p, hsa-miR-653-3p, hsa-miR-873-3p, hsa-miR-222-3p, hsa-miR-431-5p, hsa-miR-1181, hsa-miR-365a-3p, hsa-miR-6831-3p, hsa-miR-3678-3p,
hsa-miR-483-3p, hsa-miR-6511a-5p, hsa-miR-6858-3p, hsa-miR-298, hsa-miR-6802-3p, hsa-miR-3620-3p, hsa-miR-4748, hsa-miR-8075, hsa-miR-130b-5p, hsa-miR-4469, hsa-miR-4512, hsa-miR-5582-3p, hsa-miR-7156-3p, hsa-miR-545-3p, hsa-miR-887-5p, hsa-miR-4790-3p, hsa-miR-668-3p, hsa-miR-15a-5p, hsa-miR-329-5p, hsa-miR-7113-3p, hsa-miR-580-5p, hsa-miR-5589-5p, hsa-miR-4464, hsa-miR-148a-3p, hsa-miR-372-3p,
hsa-miR-192-5p, hsa-miR-19b-3p, hsa-miR-3664-3p, hsa-miR-7155-5p, hsa-miR-661, hsa-miR-4735-5p, hsa-miR-4483, hsa-miR-4418, hsa-let-7b-5p, hsa-miR-7159-5p, hsa-miR-4690-3p, hsa-miR-1180-3p, hsa-miR-378a-5p, hsa-miR-130a-3p, hsa-miR-497-3p, hsa-miR-6072, hsa-miR-3915, hsa-miR-4742-3p, hsa-miR-193a-3p, hsa-miR-296-5p, hsa-miR-520e-3p, hsa-miR-4327, hsa-miR-5093, hsa-miR-302c-3p, hsa-miR-450a-1-3p,
hsa-miR-4433a-3p, hsa-miR-8085, hsa-miR-3689a-3p, hsa-miR-3680-3p, hsa-miR-3941, hsa-miR-1178-3p, hsa-miR-3199, hsa-miR-4789-5p, hsa-miR-548p, hsa-miR-4257, hsa-miR-365a-5p, hsa-miR-6509-5p, hsa-miR-4796-3p, hsa-miR-874-3p, hsa-miR-4725-3p, hsa-miR-8084, hsa-miR-501-3p, hsa-miR-6856-5p, hsa-miR-922, hsa-miR-6875-3p, hsa-miR-146b-5p, hsa-miR-510-5p, hsa-miR-302b-5p, hsa-miR-6765-3p, hsa-miR-4689,
hsa-miR-365b-5p, hsa-miR-5692b, hsa-miR-1306-5p, hsa-miR-4651, hsa-miR-5691, hsa-miR-6873-3p, hsa-miR-302e, hsa-miR-4731-5p, hsa-miR-548g-5p, hsa-miR-374c-5p, hsa-miR-423-3p, hsa-miR-5694, hsa-miR-3150a-3p, hsa-miR-6890-3p, hsa-miR-223-5p, hsa-miR-26a-5p, hsa-miR-1262, hsa-miR-483-5p, hsa-miR-200a-3p, hsa-miR-6788-5p, hsa-miR-4667-5p, hsa-miR-1266-5p, hsa-miR-3671, hsa-miR-6779-5p, hsa-miR-4728-5p,
hsa-miR-548e-5p, hsa-miR-302a-3p, hsa-miR-3925-5p, hsa-miR-1178-5p, hsa-miR-548aw, hsa-miR-363-5p, hsa-miR-4648, hsa-miR-608, hsa-miR-7159-3p, hsa-miR-410-5p, hsa-miR-331-5p, hsa-miR-1260b, hsa-miR-548az-3p, hsa-miR-1252-3p, hsa-miR-3124-3p, hsa-miR-5693, hsa-miR-371b-3p, hsa-miR-548v, hsa-miR-338-3p, hsa-miR-502-5p, hsa-miR-4659b-3p, hsa-miR-618, hsa-miR-24-3p, hsa-miR-146a-5p, hsa-miR-5584-5p,
hsa-miR-4680-3p, hsa-miR-365b-3p, hsa-miR-17-3p, hsa-miR-651-5p, hsa-miR-133a-3p, hsa-miR-655-3p, hsa-miR-4284, hsa-miR-5685, hsa-miR-543, hsa-miR-641, hsa-miR-338-5p, hsa-miR-26b-5p, hsa-miR-520b-3p, hsa-miR-6883-5p, hsa-miR-4304, hsa-miR-3714, hsa-miR-6878-5p, hsa-miR-6783-5p, hsa-miR-301b-5p, hsa-miR-204-5p, hsa-miR-4700-5p, hsa-miR-2467-5p, hsa-miR-25-3p, hsa-miR-4476, hsa-miR-3617-5p,
hsa-miR-891a-3p, hsa-miR-6827-5p, hsa-miR-2681-5p, hsa-miR-603, hsa-miR-3194-3p, hsa-miR-3132, hsa-miR-7113-5p, hsa-miR-505-5p, hsa-miR-616-5p, hsa-let-7c-3p, hsa-miR-3191-5p, hsa-miR-556-3p, hsa-miR-29b-3p, hsa-miR-6752-5p, hsa-miR-197-5p, hsa-miR-6832-5p, hsa-miR-8067, hsa-miR-6762-3p, hsa-miR-4267, hsa-miR-497-5p, hsa-miR-5590-3p, hsa-miR-548l, hsa-miR-548e-3p, hsa-miR-6764-5p, hsa-miR-3135b,
hsa-miR-4524b-5p, hsa-miR-1303, hsa-miR-1185-5p, hsa-miR-3074-5p, hsa-miR-206, hsa-miR-125b-5p, hsa-miR-1229-5p, hsa-miR-500b-3p, hsa-miR-2113, hsa-miR-532-3p, hsa-miR-6807-5p, hsa-miR-132-3p, hsa-miR-4482-3p, hsa-miR-19a-3p, hsa-miR-200c-3p, hsa-miR-548c-3p, hsa-miR-509-5p, hsa-miR-30b-3p, hsa-miR-6785-5p, hsa-miR-138-2-3p, hsa-miR-1207-3p, hsa-miR-1257, hsa-miR-4272, hsa-miR-4684-5p, hsa-miR-4778-5p,
hsa-miR-6134, hsa-miR-4694-3p, hsa-miR-24-2-5p, hsa-miR-6847-5p, hsa-miR-4662a-5p, hsa-miR-6739-5p, hsa-miR-511-3p, hsa-miR-374a-3p, hsa-miR-3129-3p, hsa-miR-7851-3p, hsa-miR-6763-5p, hsa-miR-223-3p, hsa-miR-4477a, hsa-miR-190a-3p, hsa-miR-6760-5p, hsa-miR-4441, hsa-miR-192-3p, hsa-miR-455-3p, hsa-miR-320b, hsa-miR-1245a, hsa-miR-30e-5p, hsa-miR-599, hsa-miR-33a-5p, hsa-miR-1293, hsa-miR-4652-5p,
hsa-miR-4423-5p, hsa-miR-375-3p, hsa-miR-4496, hsa-miR-335-3p, hsa-miR-3161, hsa-miR-548n, hsa-miR-6840-3p, hsa-miR-6756-5p, hsa-miR-30c-1-3p, hsa-miR-3919, hsa-miR-8069, hsa-miR-3613-3p, hsa-miR-1304-5p, hsa-miR-2116-5p, hsa-miR-30a-5p, hsa-miR-367-3p, hsa-miR-1193, hsa-miR-30c-2-3p, hsa-miR-766-3p, hsa-miR-646, hsa-miR-6799-5p, hsa-miR-361-5p, hsa-miR-1273h-5p, hsa-miR-590-3p, hsa-miR-326,
hsa-miR-519d-3p, hsa-miR-4471, hsa-miR-5583-5p, hsa-miR-4768-5p, hsa-miR-4524a-5p, hsa-miR-4677-5p, hsa-miR-484, hsa-miR-33b-5p, hsa-miR-211-5p, hsa-miR-4768-3p, hsa-miR-433-5p, hsa-miR-124-5p, hsa-miR-4438, hsa-miR-6745, hsa-miR-1324, hsa-miR-9500, hsa-miR-329-3p, hsa-miR-18a-5p, hsa-miR-342-3p, hsa-miR-6512-3p, hsa-miR-637, hsa-miR-4726-3p, hsa-miR-3907, hsa-miR-575, hsa-miR-4435,
hsa-miR-6857-5p, hsa-miR-6776-3p, hsa-miR-34a-5p, hsa-miR-6508-5p, hsa-miR-92a-3p, hsa-miR-6801-3p, hsa-miR-7-2-3p, hsa-miR-5688, hsa-miR-4539, hsa-miR-421, hsa-miR-3127-5p, hsa-miR-125a-5p, hsa-miR-128-3p, hsa-miR-6501-5p, hsa-miR-4271, hsa-miR-5087, hsa-miR-4317, hsa-miR-624-3p, hsa-miR-8052, hsa-miR-371a-5p, hsa-miR-4720-3p, hsa-miR-5187-3p, hsa-miR-509-3-5p, hsa-miR-3144-5p, hsa-miR-6893-3p,
hsa-miR-4659a-3p, hsa-miR-548aj-5p, hsa-miR-301b-3p, hsa-miR-224-3p, hsa-miR-6776-5p, hsa-miR-198, hsa-miR-1915-3p, hsa-miR-6872-3p, hsa-miR-758-3p, hsa-miR-4518, hsa-miR-383-3p, hsa-miR-340-5p, hsa-miR-370-3p, hsa-miR-1224-5p, hsa-miR-4712-3p, hsa-miR-583, hsa-miR-3605-5p, hsa-miR-141-5p, hsa-miR-1-3p, hsa-miR-92b-3p, hsa-miR-7844-5p, hsa-miR-8059, hsa-miR-1249-5p, hsa-miR-3916, hsa-miR-574-5p,
hsa-miR-320c, hsa-miR-296-3p, hsa-miR-362-3p, hsa-miR-548ao-5p, hsa-miR-5571-5p, hsa-miR-522-3p, hsa-miR-3667-3p, hsa-miR-589-3p, hsa-miR-1236-3p, hsa-miR-199b-5p, hsa-miR-6513-5p, hsa-miR-6817-3p, hsa-miR-6754-5p, hsa-miR-183-5p, hsa-miR-3065-5p, hsa-miR-4755-3p, hsa-miR-548a-3p, hsa-miR-3183, hsa-miR-526b-3p, hsa-miR-5581-3p, hsa-miR-1184, hsa-miR-6833-3p, hsa-miR-99b-3p, hsa-miR-3122, hsa-miR-5572,
hsa-miR-4769-5p, hsa-miR-21-3p, hsa-miR-4302, hsa-miR-450a-2-3p, hsa-miR-5681a, hsa-miR-6751-3p, hsa-miR-3666, hsa-miR-942-5p, hsa-miR-5011-5p, hsa-miR-640, hsa-miR-567, hsa-miR-6506-5p, hsa-miR-196b-5p, hsa-miR-4516, hsa-miR-6780a-5p, hsa-miR-764, hsa-miR-5692c

microRNA set: signaling adaptor activity (GO:0035591)
